Curated Gene Ontology annotations of one organism
Evidence codes: ISS sequence or structural similarity

ribonucleoside triphosphate phosphatase activity (molecular function, GO:0017111)
- P29813 (Genome polyprotein): enables, ISS

host cell cytoplasm (cellular component, GO:0030430)
- P29813: located in, ISS

host cell nucleus (cellular component, GO:0042025)
- P29813: located in, ISS

positive stranded viral RNA replication (biological process, GO:0039690)
- P29813: involved in, ISS

symbiont-mediated activation of host autophagy (biological process, GO:0039520)
- P29813: involved in, ISS

symbiont-mediated suppression of host mRNA export from nucleus (biological process, GO:0039522)
- P29813: involved in, ISS

symbiont-mediated suppression of host translation initiation (biological process, GO:0039606)
- P29813: involved in, ISS

Organism: Echovirus 11 (strain Gregory)
